TICAM1
Homo sapiens, Harmonizome dataset Pathway Commons Protein-Protein Interactions

toll-like receptor adaptor molecule 1. This gene encodes an adaptor protein containing a Toll/interleukin-1 receptor (TIR) homology domain, which is an intracellular signaling domain that mediates protein-protein interactions between the Toll-like receptors (TLRs) and signal-transduction components. This protein is involved in native immunity against invading pathogens. It specifically interacts with toll-like receptor 3, but not with other TLRs, and this association mediates dsRNA induction of interferon-beta through activation of nuclear factor kappa-B, during an antiviral immune response. [provided by RefSeq, Jan 2012] (NCBI Entrez Gene Database, 148022)

Link: http://www.ncbi.nlm.nih.gov/gene/148022
Set type: interacting protein
Association: protein-protein associations from low-throughput or high-throughput protein-protein interaction data
Measurement: association by data aggregation

Genes (51):
AZI2, BIRC2, BIRC3, CASP8, CBLB, CHUK, IKBKB, IKBKE, IKBKG, IRF3, IRF7, MAP3K7, MAVS, MYD88, PIAS4, PIK3CA, PTPN11, RIPK1, RIPK3, RNF216, RPS27A, SARM1, SRSF4, SYK, TANK,
TBK1, TICAM2, TIRAP, TLR2, TLR3, TLR4, TLR7, TNFAIP3, TRAF1, TRAF2, TRAF3, TRAF4, TRAF5, TRAF6, TRAM1, TRIM38, TRIM56, UBA52, UBB, UBC, UBE2D1, UBE2D2, UBE2D3, UBE2N, UBE2V1,
UBQLN1
